Relations of Homo sapiens CPXM2 in curated interaction databases, through Pathway Commons

CPXM2 interacts with EDRF1 (BioGRID) [PMID 33961781]; SMAD9 (HPRD) [PMID 15231748]; TRIM68 (BioGRID) [PMID 33961781].